# JAK3

Organism: Homo sapiens
Source: Harmonizome dataset MSigDB Cancer Gene Co-expression Modules
Set type: co-expressed gene
Association: gene-gene associations by co-expression of genes across collections of microarray samples
Measurement: gene expression by microarray or RNA-seq

Janus kinase 3. The protein encoded by this gene is a member of the Janus kinase (JAK) family of tyrosine kinases involved in cytokine receptor-mediated intracellular signal transduction. It is predominantly expressed in immune cells and transduces a signal in response to its activation via tyrosine phosphorylation by interleukin receptors. Mutations in this gene are associated with autosomal SCID (severe combined immunodeficiency disease). [provided by RefSeq, Jul 2008] (NCBI Entrez Gene Database, 3718)

Genes (95):
ADAM15, AFF2, AGER, AGPS, AMFR, AQP5, ARC, ARSL, ATP6V0A2, BAHD1, BCL2, CAMK2G, CCKAR, CD8B, CDK13, CMA1, CNTN2, CRCP, CYP11A1, DOK1, DPT, ECE2, ENTREP1, EXTL3, F7,
FDXR, GRIK5, GRIP2, HAUS5, HNRNPL, HOXD4, HTR4, HTR7, IGSF9B, IKBKE, IRF2, IRF2BP1, ITIH4, ITPR2, JAK3, JRK, KCTD20, KIFC3, KLHL18, KRT33A, LBP, LOC166994, LSM12, LTK, MC2R,
MLN, MMP25, MPP2, MSX1, MT4, MYO9B, NEURL1, NFRKB, PAIP2B, PAX8, PAX9, PCBP3, PIGB, PIGR, PIK3CB, PML, PVT1, RANBP2, RASSF1, RBBP8, SEZ6L, SH2B1, SLC12A4, SLC13A2, SLC16A5,
SLC22A24, SLC24A1, SLC2A1, SLC30A1, SLC30A3, SLC4A3, SLC6A7, SLC6A9, SPEF1, SSTR5, TBC1D22A, TLN2, TM4SF5, TMEM11, TMEM94, TNFRSF25, WDR62, ZKSCAN3, ZNF500, ZNF592

Link: http://www.broadinstitute.org/gsea/msigdb/cards/MORF_JAK3
